Organism: Drosophila melanogaster
Source: Gene Ontology annotations
Aspect: molecular function
Evidence codes: IBA biological aspect of ancestor; IDA direct assay; IEA electronic annotation; NAS non-traceable author statement

Genes annotated directly (4):
- pcm (pacman): enables, IBA
- Rat1 (Rat1 5'-3' exoribonuclease): enables, IDA PMID:27292797; IEA; IBA
- Rai1 (Rat1 Interacting Protein 1): enables, IDA PMID:27292797
- Cpsf73 (Cleavage and polyadenylation specificity factor 73): enables, IBA

Complexes and other annotated entities (2):
- Histone pre-RNA core cleavage complex: enables, NAS PMID:19450530
- RNA decapping and exonuclease complex: enables, NAS PMID:19285948

GO term: 5'-3' RNA exonuclease activity
Catalysis of the sequential cleavage of mononucleotides from a free 5' terminus of an RNA molecule.
Identifier: GO:0004534
Synonyms: 5'-3' exoribonuclease activity
Parent terms: is a 5'-3' exonuclease activity; is a RNA exonuclease activity, producing 5'-phosphomonoesters
